common genes between pax2, pax8 and pax28
Homo sapiens, Enrichr library Enrichr Users Contributed Lists 2020

Set type: gene lists contributed by users
Resource: https://maayanlab.cloud/Enrichr

Genes (405):
PIGT, MYO3B, FCGR2B, APEH, ASPA, USP36, CYP26A1, CNNM4, SCN7A, AASS, TMEM50B, BEND5, IFNA1, IFNA6, MINK1, CLEC7A, BAG4, MIB1, NAPSA, RNF112, TYROBP, EFNA3, RAB11FIP2, PPP1R3E, NPY,
GABRA5, CALML4, INO80E, CIMAP3, PIP5K1B, RAB32, MYBL1, CNOT6L, MCUB, IFNA4, HEY2, RCC1L, CDH16, ANKRD42, ROGDI, TMEM222, SLIT3, CCL5, SOX9, NPTX1, ARMC10, TET3, PGRMC2, CXCL16, SNHG6,
PLA2G7, SLC1A3, MRPS18A, SAP30L, PTPRT, MOCS2, MRC1, RAB18, NOL6, AKR1B10, NOB1, F11R, KCNK13, ATP10A, RAB6B, CREB3L2, ADA, PNP, CAV2, RING1, ABHD12, SLIT1, PXDN, MMP7, IFNA14,
EPB41, RC3H1, SLAMF7, UBL7, MCCC2, CORO1A, CITED4, FBRS, NCKAP1L, TPSB2, SORCS3, GADD45A, TTC9, TTLL10, NES, LRAT, CHMP4BP1, TMEM39A, CDK2AP2, IFNA8, VSNL1, PF4V1, FCGR2A, SLC41A2, ANGPT1,
FAM20B, HFE, TMTC4, DEPTOR, CDIP1, HOXC4, CYB5R1, TLE5, NAGA, NEK3, RTN1, TSPAN14, CACNA2D3, TMEM129, B4GALT4, IFNA10, CD47, DDR1, ABCB8, ARHGEF26, ADGRB2, PAQR4, TMEM268, KIF5C, MMD2,
ALDH3A1, ATP6V1G1, TXNDC17, MLIP, SOWAHB, ABTB2, DACT2, C1QB, TTYH1, MIEN1, HSD11B1, BPIFA3, ARL5A, GAREM2, CTSS, SLC16A13, BANK1, TLE2, MYMK, B3GNT8, B4GALT2, UBR2, STBD1, SLC22A17, PF4,
PYCR2, IFNA21, CUL1, RETREG2, SPHK2, UCK2, MAPK13, TMED4, LARGE2, APCDD1, PACSIN1, MVB12B, OLFM2, JPH4, PDZRN3, ATF6B, TEKT5, GMPPB, DPT, GOT2, RASSF5, FRY, CLCN5, CDC50B, CDH4,
MBD4, IFNA13, SELPLG, RETN, FBXO44, CDC42EP4, NEK6, PLEKHA6, PIP4K2C, CHMP4B, WBP1, IFNA16, IL18, CIDEA, TEX46, ADHFE1, GJB1, IFNA17, SSPN, PCBP3, HSD17B11, WSB2, SNX18, GABRG3, DOCK10,
RGL3, HACD4, NMRAL1, HYAL2, FOXK2, SF3A2, CAPG, FNDC4, ADIPOR1, KLHL14, NRBP2, IFNA5, CD48, LAMB3, WBP2, RPL29, PUF60, ABHD1, SLC4A2, NUPR1, GOT1L1, PROM2, SRGN, TM7SF2, PAQR5,
YIPF2, UBTD1, FCER1G, PSMC3IP, EFNA2, SLC46A1, COQ2, IFNA2, GANAB, VNN1, RNASE1, TTC23, G6PC3, MAPK7, AGR3, WFS1, CCL8, FSIP1, LZTS3, AQP6, KLHL29, IGHM, GNL1, JCHAIN, PLAC8,
HDC, VIT, MAPRE3, KRT12, MSRA, FBLN7, FOLR2, SDR39U1, CDH6, LY6E, ACOT11, PLEK, PTGS2, TPSAB1, DHPS, TMEM132E, PIGR, DHCR24, FAM171A2, FJX1, AGAP3, IL18BP, CD7, WDR46, TSHR,
MOXD1, PRAF2, CP, UPB1, LIN37, WNK2, MARCKSL1, RAB35, PYGL, AQP8, ITIH2, SLC25A11, ATP1B1, NCMAP, ADIG, NR1H2, RCOR2, AKR1B15, RAB27A, ARL2, AGFG2, MID1, SPINDOC, B3GNT7, MISP,
INPP5F, TOM1, TAOK1, FABP4, CDO1, FCGR2C, FRMD4A, DELE1, PSMB8, FLI1, FAR2, PLBD1, ACP6, ACADL, PLA2G6, SLC4A4, DUBR, ADGRD1, TAF1D, GGA1, USP15, PEX19, RDH11, OSBPL7, TRIM11,
GAS7, ICAM1, FOLR3, DAPK2, PRIMA1, MOCOS, GNGT2, SF3A1, ARSJ, CYP2E1, LY86, FBLIM1, ABHD14B, SPHK1, SH3BP5, PFN1, CXCR4, CHAC2, BCL7B, PELP1, CEP350, ARHGEF12, KCNH1, PIAS3, TTLL1,
CSDC2, ESPN, MPI, KLF7, SUOX, REEP2, ADRA1B, VPS37C, GINS2, SP100, AGPAT4, CYP4B1, MLX, SYVN1, RAC3, IFNA7, SERPINA9, NCDN, GPAA1, ATP6V0E2, MS4A7, TOR3A, MPEG1, ZBTB9, GRN,
CNTFR, CD96, DPH2, ZDHHC24, LBP, MID1IP1, ALDH18A1, KCNK5, CCDC198, PHF24, SNX32, APOBEC1, HMG20B, CD36, MSI1, PLEKHA1, SV2C, MEGF9, WDR77, OSTC, SLC15A1, OTUB2, EPN1, CFD, RNASE6,
MIA, MS4A18, CALML3, CXXC5, CPNE8
